Amyloid angiopathy
Homo sapiens, Enrichr library DisGeNET

Set type: genes associated with a disease
Resource: https://www.disgenet.org

Genes (18):
- ACE (angiotensin I converting enzyme)
- APOE (apolipoprotein E)
- APP (amyloid beta precursor protein)
- ASS1 (argininosuccinate synthase 1)
- CSF2 (colony stimulating factor 2)
- CST3 (cystatin C)
- CTSD (cathepsin D)
- DDR1 (discoidin domain receptor tyrosine kinase 1)
- GFAP (glial fibrillary acidic protein)
- IDE (insulin degrading enzyme)
- ITM2B (integral membrane protein 2B)
- LAMC2 (laminin subunit gamma 2)
- MME (membrane metalloendopeptidase)
- PSEN1 (presenilin 1)
- PSEN2 (presenilin 2)
- SYP (synaptophysin)
- TSHZ1 (teashirt zinc finger homeobox 1)
- TTR (transthyretin)
